# mir8855p

Organism: Homo sapiens
Source: Harmonizome dataset GeneRIF Biological Term Annotations
Set type: biological term
Association: gene-biological term associations from literature-supported statements describing functions of genes
Measurement: association by literature curation

Genes (8):
- CASP3 (caspase 3)
- CDK2 (cyclin dependent kinase 2)
- DSPP (dentin sialophosphoprotein)
- MCM5 (minichromosome maintenance complex component 5)
- MIR32 (microRNA 32)
- MIR586 (microRNA 586)
- MIR885 (microRNA 885)
- TP53 (tumor protein p53)
